Gene set: GNE-616
Species: Homo sapiens
Database: Harmonizome dataset DGIdb Drug Targets 2026
Link: https://dgidb.org/results?searchType=drug&searchTerms=GNE-616
Set type: drug
Association: protein-drug associations by data aggregation and curation
Measurement: association by data aggregation

Genes (7):
SCN3A SCN2A SCN4A SCN8A SCN1A SCN9A SCN5A
